Transcription factor: HOXB3 (homeobox B3)
Species: Homo sapiens
Database: ChEA3 tissue library, muscle
Content: genes co-expressed with the factor in samples of this tissue

Co-expressed genes (300):
HOXB4, NHSL3, NLGN2, HOXB5, TMEM198B, HOXA2, LL0XNC01-240C2.1, PCED1A, HOXB2, LSAMP, SELENON, HCN3, MTA1, MST1, UNC119B, SLC35E2B, PCGF2, CACNB3, SFRP1, STK36, PLXNB1, TEPSIN, SLC25A29, SEMA4G, NRBP2,
AP1G2, KAZN, ETNK2, TDRP, ZFTA, APP, SALL2, INTS3, CDK5RAP3, NYNRIN, CFAP144, MROH6, NISCH, SNCAIP, MTMR11, LDB1, WASF1, PCSK4, TUBG2, TIA1, SSH3, PBX3, PYGO2, ARMH1, HNRNPUL1,
ROR2, PGRMC1, UBE2I, IFT27, SEPTIN3, CARHSP1, MEN1, CDC14B, SRSF11, CFAP410, RNF26, SEPTIN2, ATAT1, TNPO2, PTMS, NSMF, ARHGEF25, MST1P2, PTK7, LUC7L3, STX1B, EBF4, NINL, ZBTB12, CPSF1,
ATXN2L, ADAMTS8, NR2F1, ORAI3, LMNTD2, CCNL2, GPR162, MATCAP1, ARGLU1, FGD1, ASIC1, RP11-119J18.1, NRSN2, GOLGA8A, HNRNPH3, ATN1, NTN1, WSB1, CHN1, SGSH, ABR, RUSF1, CLIP3, PBX4, AMBN,
PBX2, TMEM98, SMARCA1, LRRC75B, SMARCE1, GTF2IP4, NFATC4, LZTS2, DVL2, EPHB2, CBX1, ZNF384, CERS2, TSPAN11, TMEM51, CCDC74B, MINK1, ZCCHC18, EPS8L1, DTX3, ST6GALNAC6, MYEF2, ACIN1, STK26, PABPN1,
POLDIP3, NMBR, BAHD1, SORD, TMEM221, WLS, NAV2, C20orf96, PGGHG, SDK1, PABIR2, TRAF7, SIX5, MAPK7, CNOT3, KIFC2, MOV10, FGF17, ZNF503, SSBP3, CHKB, CDIPT, JPH4, CES5AP1, RUSC1,
ERMAP, SNRNP70, CDK3, WDR6, DAPK1, MEIS3, KB-1269D1.8, UNC119, SYNGAP1, TAF1C, NADK, PPP1R9B, EIF4G2, STX16, CHD3, FZD2, EHMT2, PNN, DMKN, INO80E, RP11-579D7.8, GUCY1B1, ATF6B, DCST2, ZNF711,
CD81, CDH24, JMJD8, PRDM6, PIANP, ADGRL1, IFT140, CTD-2021A8.3, HMG20B, PLD2, SAMD4B, CRTC1, BMP4, ATXN7L3, CAMK2N1, MSL1, ZMIZ2, RTL5, HOXB7, PLCG1, GPSM1, FAM86FP, MED29, ZBED3, NPM2,
RSPO1, PCBP2, POLR2A, TRIOBP, CRABP2, HMGN1, KANK2, ZC3H7B, HNRNPA0, DCST1, RAB40A, CLK2, TEAD2, ZFP36L1, CCDC14, TAF15, GABBR1, HNRNPA3, PHC1, CDK20, AHSA2P, CRAMP1, CAPN5, GDI1, SEPTIN8,
BCORL1, DLG4, NUMBL, NKX3-2, WASF2, DVL3, RP11-182J1.14, SPMIP4, RANBP3, ARL2BP, HOOK1, DDX17, CPNE1, SMARCB1, EML3, PRKCSH, MOSPD3, PLEKHO2, FOXF2, ASIC2, STAT6, LRRC55, TARDBP, DENND6B, KLHL17,
KCND1, LLGL1, CSDC2, RAET1G, FKBP8, RING1, FOXF1, BBS1, LMTK3, TRIP6, SHKBP1, SOX12, RP11-384K6.6, PCDHGC3, ALX3, EPB41L1, SMKR1, CPE, GRIK5, RP11-89K11.1, PNMA6A, ADM, SLC25A35, TBC1D3L, SPIN1,
CDC25B, TMEM176A, TCF3, TMEM198, HDAC3, DCAF7, VPS9D1, ZNF862, NKX6-1, PRRT1, RAP2C, WIZ, CSNK1D, SHISA5, NUS1P2, OTUD5, USH1G, TPP1, SRC, STRADA, LRCH2, AP2B1, FGFR1, HNRNPA1, UBA1
